Organism: Homo sapiens
Source: DSigDB
Evidence: text mining of abstracts

Genes named with it (9):
- RAC1 (Rac family small GTPase 1): PMID 22114329, 21346419, 20709748, 21908593, 23114750, 21233409
- ROCK1 (Rho associated coiled-coil containing protein kinase 1): PMID 23335799, 23622247, 21999580, 20338582, 24582769
- HRAS (HRas proto-oncogene, GTPase): PMID 22569482, 24194124, 20682975, 24516166, 21327931, 22977306
- INS (insulin): PMID 23054080, 21346419, 21346419, 22504835, 22504835, 23114750
- CASP3 (caspase 3): PMID 20886653, 23054080, 22667113, 21483442, 23045963
- OPTN (optineurin): PMID 22562795, 20813839, 21671333, 22311133, 21826199
- RAP1A (RAP1A, member of RAS oncogene family): PMID 20709748, 23622247, 21233409, 21233409, 21335425
- ZMPSTE24 (zinc metallopeptidase STE24): PMID 20599958, 22064469, 21327093, 24637396, 21088111, 23539602
- FES (FES proto-oncogene, tyrosine kinase): PMID 24146406, 22799595, 20584014, 20584014, 19878682, 19878682

Compound: FARNESYL
